tgo (tango)
Drosophila melanogaster, TFLink, small-scale evidence

Targets (2):
- btl (breathless): electrophoretic mobility shift assay [REDfly]; PMID 9374395, 20965965
- CG13196 (uncharacterized protein): experimental interaction detection [REDfly]; PMID 17652079, 20965965
